Organism: Candida albicans SC5314
Source: Gene Ontology annotations
Aspect: biological process
Evidence codes: IBA biological aspect of ancestor; IEA electronic annotation; IMP mutant phenotype; ISS sequence or structural similarity

Genes annotated directly (5):
- CAT2 (carnitine O-acetyltransferase): acts upstream of or within, IMP PMID:18281597
- FOX2 (bifunctional hydroxyacyl-CoA dehydrogenase/enoyl-CoA hydratase): acts upstream of or within, IMP PMID:16963628 | involved in, IBA
- PEX5 (Pex5p): acts upstream of or within, IMP PMID:16963628
- POX1 (Pox1p): acts upstream of or within, IEA
- PXP2 (Pxp2p): acts upstream of or within, IEA; ISS PMID:12794933

Genes annotated directly: involved in, IBA (7):
- PXA1
- ECI1 (dodecenoyl-CoA isomerase)
- CAALFM_CR08670CA (uncharacterized protein)
- POT1 (acetyl-CoA C-acyltransferase)
- PXA2
- FOX3 (Fox3p)
- POT1-2 (Pot1-2p)

Further genes annotated to more specific terms (4):
CAALFM_C604560WA, CAALFM_CR08920WA, CAALFM_CR09510CA, POX1-3

GO term: fatty acid beta-oxidation
A fatty acid oxidation process that results in the complete oxidation of a long-chain fatty acid. Fatty acid beta-oxidation begins with the addition of coenzyme A to a fatty acid, and occurs by successive cycles of reactions during each of which the fatty acid is shortened by a two-carbon fragment removed as acetyl coenzyme A; the cycle continues until only two or three carbons remain (as acetyl-CoA or propionyl-CoA respectively).
Identifier: GO:0006635
Parent terms: is a fatty acid catabolic process; is a fatty acid oxidation
Child terms with annotated genes: fatty acid beta-oxidation using acyl-CoA dehydrogenase (3); fatty acid beta-oxidation using acyl-CoA oxidase (3)
